Set: LINC00895
Species: Homo sapiens
Database: Enrichr library lncHUB lncRNA Co-Expression
Set type: genes whose expression correlates most with the named gene across public RNA-seq samples
Resource: https://amp.pharm.mssm.edu/lnchub/

Genes (100):
- AKAP8L (A-kinase anchoring protein 8 like)
- ASB18 (ankyrin repeat and SOCS box containing 18)
- BRD4 (bromodomain containing 4)
- C19orf47 (chromosome 19 open reading frame 47)
- C19orf53 (chromosome 19 open reading frame 53)
- CARM1 (coactivator associated arginine methyltransferase 1)
- CATSPER4 (cation channel sperm associated 4)
- CBLL2 (Cbl proto-oncogene like 2)
- CEP89 (centrosomal protein 89)
- CHRND (cholinergic receptor nicotinic delta subunit)
- CHRNG (cholinergic receptor nicotinic gamma subunit)
- CST8 (cystatin 8)
- CTCFL (CCCTC-binding factor like)
- CYLC2 (cylicin 2)
- DAND5 (DAN domain BMP antagonist family member 5)
- DAOA (D-amino acid oxidase activator)
- DBN1 (drebrin 1)
- DCAF15 (DDB1 and CUL4 associated factor 15)
- DEFB118 (defensin beta 118)
- DEPDC4 (DEP domain containing 4)
- DKKL1 (dickkopf like acrosomal protein 1)
- DNMT3A (DNA methyltransferase 3 alpha)
- DYRK1B (dual specificity tyrosine phosphorylation regulated kinase 1B)
- EFCAB8 (EF-hand calcium binding domain 8)
- EHMT2 (euchromatic histone lysine methyltransferase 2)
- EMX2 (empty spiracles homeobox 2)
- EXD1 (exonuclease 3'-5' domain containing 1)
- FAM171A2 (family with sequence similarity 171 member A2)
- FAM221B (family with sequence similarity 221 member B)
- FER1L5 (fer-1 like family member 5)
- FZD2 (frizzled class receptor 2)
- GAGE1 (G antigen 1)
- GAGE2A (G antigen 2A)
- GJD4 (gap junction protein delta 4)
- GLT6D1 (glycosyltransferase 6 domain containing 1)
- GOLGA6A (golgin A6 family member A)
- GOLGA6B (golgin A6 family member B)
- GOLGA6C (golgin A6 family member C)
- GOLGA6D (golgin A6 family member D)
- GOLGA8F (golgin A8 family member F)
- GOLGA8G (golgin A8 family member G)
- IGDCC3 (immunoglobulin superfamily DCC subclass member 3)
- KLHL14 (kelch like family member 14)
- LRTM1 (leucine rich repeat transmembrane protein 1)
- LYPD4 (LY6/PLAUR domain containing 4)
- MAGEA11 (MAGE family member A11)
- MDK (midkine)
- MEIS1 (Meis homeobox 1)
- MEX3A (mex-3 RNA binding family member A)
- MFAP2 (microfibril associated protein 2)
- MSI1 (musashi RNA binding protein 1)
- MYMK (myomaker, myoblast fusion factor)
- MYOG (myogenin)
- NACC1 (nucleus accumbens associated 1)
- NFILZ (NFIL3 like basic leucine zipper)
- NXF2 (nuclear RNA export factor 2)
- NXF2B (nuclear RNA export factor 2B)
- OR10K1 (olfactory receptor family 10 subfamily K member 1)
- OR2B3 (olfactory receptor family 2 subfamily B member 3)
- OR4C5 (olfactory receptor family 4 subfamily C member 5)
- OR4K2 (olfactory receptor family 4 subfamily K member 2)
- OR5AP2 (olfactory receptor family 5 subfamily AP member 2)
- OR5W2 (olfactory receptor family 5 subfamily W member 2)
- OR6S1 (olfactory receptor family 6 subfamily S member 1)
- OR8K1 (olfactory receptor family 8 subfamily K member 1)
- OR9Q1 (olfactory receptor family 9 subfamily Q member 1)
- PCDHB1 (protocadherin beta 1)
- PLEKHG2 (pleckstrin homology and RhoGEF domain containing G2)
- PROP1 (PROP paired-like homeobox 1)
- PRSS37 (serine protease 37)
- PSMC4 (proteasome 26S subunit, ATPase 4)
- RAPSN (receptor associated protein of the synapse)
- RAVER1 (ribonucleoprotein, PTB binding 1)
- RHOXF1 (Rhox homeobox family member 1)
- RPS20 (ribosomal protein S20)
- SAMD1 (sterile alpha motif domain containing 1)
- SARS2 (seryl-tRNA synthetase 2, mitochondrial)
- SEMA6C (semaphorin 6C)
- SIAH3 (siah E3 ubiquitin protein ligase family member 3)
- SLC19A4P (solute carrier family 19 member 4, pseudogene)
- SLC35G3 (solute carrier family 35 member G3)
- SLC35G4 (solute carrier family 35 member G4)
- SLC35G5 (solute carrier family 35 member G5)
- SMARCA4 (SWI/SNF related BAF chromatin remodeling complex subunit ATPase 4)
- SOX12 (SRY-box transcription factor 12)
- SPATA3 (spermatogenesis associated 3)
- SSBP3 (single stranded DNA binding protein 3)
- TAAR5 (trace amine associated receptor 5)
- TBC1D26 (TBC1 domain family member 26)
- TCP11X1 (t-complex 11 family, X-linked 1)
- TCP11X2 (t-complex 11 family, X-linked 2)
- TEAD2 (TEA domain transcription factor 2)
- TEX54 (testis expressed 54)
- TGIF2 (TGFB induced factor homeobox 2)
- TMEM225 (transmembrane protein 225)
- TRIM75 (tripartite motif containing 75)
- VCX2 (variable charge X-linked 2)
- ZBTB12 (zinc finger and BTB domain containing 12)
- ZIM3 (zinc finger imprinted 3)
- ZNF679 (zinc finger protein 679)
